PMC3102668-pone.0019774.s021.xls-LR3 Vs LR2-up Regulation-Pig Gene Symbol
Homo sapiens, Enrichr library Rummagene signatures

Study: PMC3102668
Set type: gene sets mined from supplementary tables of open-access papers
Resource: https://rummagene.com/

Labelled up (23):
AMPD1, ATF4, ADSL, MYH7, EGF, TPM3, RPL14, MEF2C, CFL2, TPM2, CA3, APOE, COL5A1, PGAM2, DCN, MMP2, CKM, PFKM, SFRP4, RAMP1, FOS, ENO3, MYL11
